Structure: pharyngo-tympanic tube epithelium
Species: Mus musculus
Database: Alliance of Genome Resources curated wild-type expression
Identifier: EMAPA:32801
Parent terms: is a middle ear epithelium; part of pharyngo-tympanic tube
Aspect: anatomical structure

Genes expressed here (8):
- Cfap161 (cilia and flagella associated protein 161): (TS25, immunohistochemistry) PMID:34172766; (TS24, RNA in situ) PMID:34172766
- Eya4 (EYA transcriptional coactivator and phosphatase 4): (TS27, RNA in situ) PMID:18219393
- Fbxo11 (F-box protein 11): (TS26, immunohistochemistry) PMID:17035249; (TS28, immunohistochemistry) PMID:17035249; 1 more
- Krt8 (keratin 8): (TS23, RNA in situ) PMID:21267068
- Muc5b (mucin 5, subtype B, tracheobronchial): (TS28, immunohistochemistry) PMID:28294161; (TS28, knock-in reporter) PMID:28294161
- Npnt (nephronectin): (TS24, RNA in situ) PMID:11546798
- Rarg (retinoic acid receptor, gamma): (TS26, RNA in situ) PMID:12464434
- Reg3g (regenerating islet-derived 3 gamma): (TS23, RNA in situ) PMID:21681751; (TS28, RNA in situ) PMID:21681751; 2 more
